Disease: adrenal gland disease
Species: Mus musculus
Database: Alliance of Genome Resources disease annotations
Description: An endocrine system disease that is located in the adrenal gland.
Identifier: DOID:9553
Synonyms: adrenal gland diseases
Parent terms: is a endocrine system disease
Child terms with annotated genes: congenital adrenal hyperplasia (20); familial glucocorticoid deficiency (4); corticosteroid-binding globulin deficiency (1); adrenal cortex disease (41); Adrenal Gland Neoplasms (5); Adrenal Insufficiency (32)
Evidence codes: IEA electronic annotation

Associated genes (11):
- Pla2g2a (phospholipase A2, group IIA (platelets, synovial fluid)): marker via orthology, IEA based on Pla2g2a (Rno)
- Tlr4 (toll-like receptor 4): marker via orthology, IEA based on Tlr4 (Rno)
- Ly96 (lymphocyte antigen 96): marker via orthology, IEA based on Ly96 (Rno)
- Bax (BCL2-associated X protein): marker via orthology, IEA based on Bax (Rno)
- Bcl2 (B cell leukemia/lymphoma 2): marker via orthology, IEA based on Bcl2 (Rno)
- Rhcg (Rh family C glycoprotein): marker via orthology, IEA based on Rhcg (Rno)
- Cyp11b2 (cytochrome P450, family 11, subfamily b, polypeptide 2): implicated via orthology, IEA based on CYP11B2 (Hsa)
- Cd14 (CD14 antigen): marker via orthology, IEA based on Cd14 (Rno)
- Cyp11b1 (cytochrome P450, family 11, subfamily b, polypeptide 1): implicated via orthology, IEA based on CYP11B2 (Hsa)
- Scnn1b (sodium channel, nonvoltage-gated 1 beta): implicated via orthology, IEA based on SCNN1B (Hsa)
- Msr1 (macrophage scavenger receptor 1): marker via orthology, IEA based on Msr1 (Rno)

Further genes annotated to more specific terms (79):
Hsd3b1, H2-Ab1, Hsd11b2, Elovl7, Pomc, Nnt, Bsnd, Pole, Rr609, Ren1, Mrap, Abcd3, Trp53, Acsbg1, Star, Txnrd2, Nr3c1, Hsd3b5, Clcnka, Igfals, Clcn2, H2-Eb1, Cyp21a1, Mmp2, Abcd1,
Igfbp3, Ptn, Serpina1d, Pde8b, Timp1, Cacna1h, Gabra6, Serpina6, Mmp9, Kcnj5, H2-Eb2, Clec16a, Slc12a1, Acox1, Prkar1a, Armc5, Ciita, Cyp11a1, Hsd3b4, Cybb, Prkaca, Hsd3b8, Abcd2, Avpr1b, Tbx19,
Serpina1e, Cdkn1c, Ren2, Mmp10, Kdm1a, Pex5, Mc2r, Maged2, Acsbg3, Kcnj1, Drd2, Hsd3b6, Clcnkb, Serpina1c, Ptpn22, Hsd3b3, Gnas, Hsd3b2, Por, Acsbg2, Serpina1b, Nr0b1, Serpina1a, Pde11a, Elovl1,
Hsd3b9, Cyp17a1, Crh, Aaas
